# oxidoreductase activity

Organism: Candida parapsilosis CDC317
Source: Gene Ontology annotations
Aspect: molecular function
Evidence codes: IEA electronic annotation

Catalysis of an oxidation-reduction (redox) reaction, a reversible chemical reaction in which the oxidation state of an atom or atoms within a molecule is altered. One substrate acts as a hydrogen or electron donor and becomes oxidized, while the other acts as hydrogen or electron acceptor and becomes reduced.

Genes annotated directly: enables, IEA (160):
ADH2, AHP1, AHP2, ALD5, ALD6, ALO1, ARA1, ARD, ARH2, AYR1, AYR2, CBR1, CFL5, cox2, CPAR2_101310, CPAR2_101360, CPAR2_103670, CPAR2_103840, CPAR2_105330, CPAR2_105380, CPAR2_108810, CPAR2_109500, CPAR2_110150, CPAR2_200690, CPAR2_203620,
CPAR2_203980, CPAR2_205030, CPAR2_205820, CPAR2_207030, CPAR2_207830, CPAR2_208580, CPAR2_210110, CPAR2_210120, CPAR2_210570, CPAR2_211230, CPAR2_211280, CPAR2_211430, CPAR2_213030, CPAR2_213390, CPAR2_214150, CPAR2_300350, CPAR2_300580, CPAR2_300620, CPAR2_300630, CPAR2_400880, CPAR2_400890, CPAR2_402640, CPAR2_402820, CPAR2_403380, CPAR2_404090,
CPAR2_404840, CPAR2_404910, CPAR2_405440, CPAR2_406550, CPAR2_406790, CPAR2_406810, CPAR2_406820, CPAR2_406830, CPAR2_406850, CPAR2_501780, CPAR2_502770, CPAR2_600150, CPAR2_600160, CPAR2_600710, CPAR2_601840, CPAR2_601950, CPAR2_602390, CPAR2_602410, CPAR2_603590, CPAR2_700020, CPAR2_701300, CPAR2_701310, CPAR2_701440, CPAR2_701460, CPAR2_702060,
CPAR2_702100, CPAR2_702980, CPAR2_703500, CPAR2_704260, CPAR2_800120, CPAR2_800290, CPAR2_800330, CPAR2_800340, CPAR2_800350, CPAR2_802250, CPAR2_802260, CPAR2_802510, CPAR2_802640, CPAR2_803490, CPAR2_804520, CPAR2_806210, CPAR2_806900, CPAR2_808110, CPAR2_808660, CPR-C1, CYB2, DAO1, DAO2, DOT5, ECM17,
ERG1, ERG25, ERG251, ETR1, FDH3, FET3, FET33, FOX2, FRE10, FRE9, FRP1, FRP2, GDH2, GDH3, GLR1, GLT1, GND1, GPD1, GPD2, GRE3, GUT2, HEM14, HIS4, HOM6, HPD1,
IFE1, IFG3, ILV5, IMH3, LEU4, LPD1, MCR1, MDH1, MDH1-1, MET10, MRF1, MSC7, NCP1, NDE1, OSM1, OSM2, OYE32, PRO2, PRX1, PST3, PUT2, RNR21, SCS7, SDH1, SDH12,
SDH2, SLD1, SUR2, TRP99, TRR1, UBP6, UGA2, XYL2, YCP4, YHB1

Further genes annotated to more specific terms (137):
ADH1 ALI1 ALK6 AMO1 AMO2 AOX2 ARG5,6 CapafMp11 CCP1 CDG1 COQ6 cox1 COX15 cox3 CPAR2_100790 CPAR2_101980 CPAR2_103140 CPAR2_103150 CPAR2_104630 CPAR2_104940 CPAR2_106260 CPAR2_107360 CPAR2_110090 CPAR2_110100 CPAR2_110430
CPAR2_200520 CPAR2_201240 CPAR2_203440 CPAR2_203450 CPAR2_203780 CPAR2_204210 CPAR2_204220 CPAR2_204420 CPAR2_204430 CPAR2_206620 CPAR2_206630 CPAR2_206990 CPAR2_207090 CPAR2_207100 CPAR2_207110 CPAR2_207130 CPAR2_207700 CPAR2_208780 CPAR2_209190 CPAR2_210360 CPAR2_210500 CPAR2_213600 CPAR2_213900 CPAR2_301260 CPAR2_302340
CPAR2_302370 CPAR2_302950 CPAR2_303330 CPAR2_303810 CPAR2_402210 CPAR2_407210 CPAR2_500140 CPAR2_500330 CPAR2_502150 CPAR2_503950 CPAR2_600870 CPAR2_603150 CPAR2_700950 CPAR2_703310 CPAR2_800510 CPAR2_800520 CPAR2_801570 CPAR2_803850 CPAR2_805010 CPAR2_805200 CPAR2_805210 CPAR2_806620 CPAR2_806800 CPAR2_807180 CPAR2_807540
CPAR2_807710 CPAR2_807720 CPR-C2 cytb DES1 DFG10 DIT2 ERG11 ERG24 ERG26 ERG3 ERG4 ERG5 ERO1 FAD2 FAD3 FAS1 FESUR1 GDX1 GPX3 GRX3 GTT13 HDX1 HMG1 HOM2
IDH1 IDH2 IDP1 IDP2 IFM3 KGD1 LEU2 LYS12 MAE1 MIA40 MIS12 MNX1 MNX2 nad3 nad4 nad4L nad5 NDH51 NUC2 OFD1 OLE1 OLE2 PDA1 PDX3 POX1-3
PXP2 RNR1 RNR3 SADH SCR2 SCR3 SER33 SOU2 TDH3 TRX1 URA1 ZWF1

Identifier: GO:0016491
Synonyms: redox activity
Parent terms: is a catalytic activity
Child terms with annotated genes: monooxygenase activity (30); steroid dehydrogenase activity (2); oxidoreductase activity, acting on CH-OH group of donors (41); oxidoreductase activity, acting on the CH-CH group of donors (18); oxidoreductase activity, acting on the CH-NH2 group of donors (8); oxidoreductase activity, acting on the CH-NH group of donors (3); oxidoreductase activity, acting on NAD(P)H (24); oxidoreductase activity, acting on other nitrogenous compounds as donors (1); oxidoreductase activity, acting on a sulfur group of donors (11); oxidoreductase activity, acting on a heme group of donors (4); oxidoreductase activity, acting on diphenols and related substances as donors (3); oxidoreductase activity, acting on peroxide as acceptor (13); oxidoreductase activity, acting on single donors with incorporation of molecular oxygen (7); oxidoreductase activity, acting on paired donors, with incorporation or reduction of molecular oxygen (40); oxidoreductase activity, acting on superoxide radicals as acceptor (3); oxidoreductase activity, acting on metal ions (3); oxidoreductase activity, acting on CH or CH2 groups (4); oxidoreductase activity, acting on iron-sulfur proteins as donors (1); oxidoreductase activity, acting on the aldehyde or oxo group of donors (16); dioxygenase activity (9)
